Organism: Xenopus laevis
Source: Gene Ontology annotations
Aspect: molecular function
Evidence codes: IDA direct assay; IEA electronic annotation

Genes annotated directly (2):
- grin1.L: enables, IDA PMID:16214956; IDA PMID:19524674; IDA PMID:21677647; IDA PMID:25008524; 5 more
- grin2a.L: enables, IDA PMID:28232581; IEA

Genes annotated directly: enables, IEA (5):
grin1.S, grin2a.S, grin2b.L, grin2b.S, grin2c.L

GO term: NMDA glutamate receptor activity
A cation channel that opens in response to binding by extracellular glutmate, but only if glycine or D-serine is also bound and the membrane is depolarized. Voltage gating is indirect, due to ejection of bound magnesium from the pore at permissive voltages.
Identifier: GO:0004972
Synonyms: N-methyl-D-aspartate selective glutamate receptor activity; NMDA receptor
Parent terms: is a glutamate-gated receptor activity; is a voltage-gated monoatomic ion channel activity
